# Proximal cell, Blood vessel

Organism: Mus musculus
Source: CellMarker 2.0
Tissue: Blood vessel
Condition: normal

Marker genes (1):
- Shox2 (SHOX homeobox 2): experiment (PMID 34903763)

Papers: Cell-specific alterations in Pitx32 regulatory landscape activation caused by the loss of a single enhancer. Nature communications 2021 (PMID 34903763)
